# ST18 (ST18 C2H2C-type zinc finger transcription factor)

Organism: Homo sapiens
Source: ChEA3 tissue library, endocrine glands
Content: genes co-expressed with the factor in samples of this tissue

Co-expressed genes (300):
TBR1, LRRC37A5P, PIH1D2, CCDC170, AC009967.3, ST20, TDRD12, SEZ6, TMEM78, TMC2, LRRN4CL, C16orf54, RHOXF2B, CDIN1, RPS3AP46, ODAD3, AC005251.3, CCNI2, PCDHB1, HNRNPA1P3, AC005154.7, IRAK4, ZNF688, RRN3P3, CNR2,
RP5-1063M23.3, ADD2, RNFT2, UBE2D4, CAPN12, LRTM1, DCD, APOBEC3D, RPL21P18, SENP2, FCF1, TTC7B, TP53AIP1, SIX3, FGF8, RP11-179A10.2, CDHR4, GTPBP8, NDUFV3, ZNF716, PPP3CA, IL5RA, RPGRIP1, ZNF558, ZNF333,
AMER2, MS4A2, AP1M1, EML6, KRT26, RPGRIP1L, SOX11, AP006285.1, AP006285.2, CRB1, ABCC6, KRT42P, MYO15A, RP11-730A19.5, PLEKHA3, RPL7AP14, CTB-50L17.14, BPIFB1, FRMPD3, MRPS23, RP4-775C13.1, ELMOD1, DAAM1, SNX15, RP11-1348G14.1,
PTPN2, ARID3A, RP13-93L13.2, CACNA1A, LCMT2, RP3-499B10.3, PTGR3, NOX4, PIP5KL1, CABYR, B3GNT7, ZNF286B, CTD-2206N4.4, PRRT2, TIMM50, NEUROD2, ZFP64, SLC60A2P1, LSM6, MTCO1P11, SKA1, DACT3, KCNJ3, SHH, PHACTR1,
AKR1B10, PLAG1, GABRA3, CSMD1, RP11-713H12.1, SPATA4, ARRB1, NMD3, ZNF70, CCDC15, AC110926.4, SLC3A1, KBTBD2, TRAPPC4, CYP4F30P, RPS6P20, KLLN, RP11-452N17.1, RP5-1121H13.1, COQ5, USP8, RBFOX3, PEX26, MTND4LP30, ZNF835,
OR4L1, TCTN2, KARS1P3, MTND2P31, COMMD1, AC006499.6, SERPINB13, UGT1A4, AC012454.4, TMEM105, CDKL4, KIRREL2, DPP6, RNASE10, THEMIS, MED19, RASGRP4, PPM1N, ZNF568, PCDHGA10, RSPH10B2, ASMT, ZNG1E, RSPH10B, TTI2,
TREX1, HS3ST1, ADRA1A, NAT16, ZNF280B, RP11-577H5.5, MTND6P22, CHAD, WNT7A, SCN2B, RP11-93O17.2, NOVA1, PKD1L2, SCYL3, CTD-2521M24.4, CARMIL1, MIXL1, LRRC36, B3GALT1, APBA3, PDGFA, ZNF419, NOG, FAM124A, AL645728.1,
RP11-628J14.1, SCIN, INPP5F, HOATZ, GP5, ATRIP, AC006509.7, C9orf78, MARVELD2, ZNF699, CTD-3088G3.8, COX7B, MEI1, RSRC1, PDILT, RP11-343C2.9, RP11-113I24.1, SRPK3, C11orf98, RAB2B, ZNF362, KIF18A, DNMT3A, RPS6KA6, ABHD18,
TNFSF13B, SLC5A10, ST8SIA1, BRICD5, LAIR1, TBP, CROCCP3, PPIL4, CHST12, POM121L7P, AC063976.7, LPAR4, ZNF99, FLJ42102, CASK, AGBL5, RND1, HEPACAM, GPM6A, GBP1P1, CNDP1, ERCC4, CRIPT, RP11-557J10.3, NANOG,
LDLRAD2, RDH5, MTFMT, MAST3, TMEM205, RP11-613M5.2, MTHFD2P1, SLC6A14, GFOD1, NKX3-1, SLITRK5, CNOT11, PCDHGA6, BNIPL, OLAH, RAB12, LRRC69, DAND5, USP6NL, UBBP1, SHROOM1, PMP2, ZNF302, RPSAP48, FCHO1,
FAM171B, TMEM91, SLC25A48, CRABP2, HBZ, NCALD, KARS1, NR5A2, CTD-2179L22.1, EEF1AKMT3, BMPR1B, AC145141.1, ME2, SNX29P2, PMCHL2, RP11-220D10.1, NACA4P, ZNF564, AC004953.1, RP11-74M13.4, BTN3A2, CEACAM5, MTND6P3, ZC3H8, RP1-278E11.3,
RP11-354K4.1, HMGN2P7, SENP5, WDR31, FAM76A, NEUROD1, PGBD4, NINJ2, AC068137.13, ZNF611, UBE2Q2P1, MPLKIP, FAUP1, RPS20P22, STMP1, ANKRD44, GVQW1, AC138744.2, KCNK6, VNN2, SLC30A7, EFCAB11, C17orf75, GLB1L3, DRAXIN
